PC(22:5(7Z,10Z,13Z,16Z,19Z)/20:4(8Z,11Z,14Z,17Z))
Homo sapiens, Harmonizome dataset HMDB Metabolites of Enzymes

Link: http://www.hmdb.ca/metabolites/HMDB08707
Set type: metabolite
Association: protein-metabolite associations by manual literature curation
Measurement: association by literature curation

Genes (77):
ATP8A2, PEBP1, LPCAT3, PLD1, SGMS2, ATP10D, LCAT, PLSCR2, LPCAT2, CLC, PLA2G10, PLA2G2D, PLA2G15, PCTP, CHKA, ATP11C, PEMT, PLA2G4C, ATP11A, PITPNM2, PLA2G4F, PITPNB, PLA2G2E, ATP8B3, PLB1,
LYPLA1, ATP10B, PITPNA, PLA2G4D, PLA2G4E, BDH1, ATP11B, ATP9A, SGMS1, PLA2G6, PLSCR4, ATP8B4, PLSCR5, PLA2G2A, PLTP, PLSCR3, ABCB4, PLA2G4A, LPCAT1, ATP8B1, PITPNM1, PLA2G5, PLA2G3, APOA5, PLA2G1B,
PCYT1A, PCYT1B, PITPNM3, PLD2, PLD3, PNPLA6, ARFGAP1, PLA2G2C, LYPLA2, PLD4, PLA2G12A, CHPT1, LRAT, ATP8A1, PLSCR1, PLA2G12B, ATP10A, PLA2G4B, SCGB1A1, PLA2G2F, PLD6, ATP8B2, CEPT1, PTDSS1, PLCD3,
MOGAT2, PEBP4
